Organism: Danio rerio
Source: FishEnrichr library GO Molecular Function 2018
Set type: genes annotated to a Gene Ontology molecular function

Genes (40):
abcg1, abcc6a, abca1a, abca4a, abcg2b, abca2, abca5, abcc8, abcg4a, tap1, abcc9, cftr, abcc4, abcc13, abcb9, tomm20b, abca12, tap2a, abcg2a, abcc3, abca7, abcb8, abcc12, abcg4b, abcg8,
abcg5, sec61b, abcc5, abcc1, abcg2d, abca1b, abcc10, abcg2c, abcc2, abca4b, abcb10, abcc8b, tap2t, abca3b, abcc6b

Set: P-P-bond-hydrolysis-driven transmembrane transporter activity (GO:0015405)
